Organism: Homo sapiens
Source: miEAA, miRTarBase mature

microRNAs (79):
- hsa-miR-7-2-3p
- hsa-miR-6851-5p
- hsa-miR-4728-5p
- hsa-miR-190a-3p
- hsa-miR-6765-5p
- hsa-miR-6880-5p
- hsa-miR-551b-5p
- hsa-miR-3197
- hsa-miR-6745
- hsa-miR-3689c
- hsa-miR-5580-3p
- hsa-miR-6513-5p
- hsa-miR-665
- hsa-miR-92a-3p
- hsa-miR-6807-5p
- hsa-miR-577
- hsa-miR-5693
- hsa-miR-1247-3p
- hsa-miR-3122
- hsa-miR-548an
- hsa-miR-6499-3p
- hsa-miR-6788-5p
- hsa-miR-1910-3p
- hsa-miR-493-5p
- hsa-miR-377-5p
- hsa-miR-6883-5p
- hsa-miR-487b-3p
- hsa-miR-6500-3p
- hsa-miR-6134
- hsa-miR-3689a-3p
- hsa-miR-7847-3p
- hsa-miR-5094
- hsa-miR-455-3p
- hsa-miR-194-3p
- hsa-miR-4649-3p
- hsa-miR-30c-2-3p
- hsa-miR-494-3p
- hsa-miR-3689b-3p
- hsa-miR-5011-5p
- hsa-miR-135b-5p
- hsa-miR-3714
- hsa-miR-124-3p
- hsa-miR-7106-5p
- hsa-miR-6780a-5p
- hsa-miR-4470
- hsa-miR-3614-5p
- hsa-miR-6511a-5p
- hsa-miR-30c-1-3p
- hsa-miR-3929
- hsa-miR-3165
- hsa-miR-32-5p
- hsa-miR-944
- hsa-miR-1273h-5p
- hsa-miR-6779-5p
- hsa-miR-7977
- hsa-miR-149-3p
- hsa-miR-3689d
- hsa-miR-6785-5p
- hsa-miR-7160-5p
- hsa-miR-450a-1-3p
- hsa-miR-383-3p
- hsa-miR-6799-5p
- hsa-miR-363-5p
- hsa-miR-30b-3p
- hsa-miR-1277-5p
- hsa-miR-887-5p
- hsa-miR-92b-3p
- hsa-miR-126-3p
- hsa-miR-7-1-3p
- hsa-miR-3913-5p
- hsa-miR-485-5p
- hsa-miR-4478
- hsa-miR-6086
- hsa-miR-6516-5p
- hsa-miR-1271-5p
- hsa-miR-96-5p
- hsa-miR-1255b-2-3p
- hsa-miR-6884-5p
- hsa-miR-182-5p

microRNA set: EVI5
